Organism: Homo sapiens
Source: Harmonizome dataset Guide to Pharmacology Chemical Ligands of Receptors
Set type: ligand (chemical)
Association: receptor-ligand (chemical) associations by expert curation
Measurement: association by literature curation

Genes (15):
- ADRA2A (adrenoceptor alpha 2A)
- ADRA2B (adrenoceptor alpha 2B)
- ADRA2C (adrenoceptor alpha 2C)
- DRD1 (dopamine receptor D1)
- DRD2 (dopamine receptor D2)
- DRD3 (dopamine receptor D3)
- DRD4 (dopamine receptor D4)
- DRD5 (dopamine receptor D5)
- HRH1 (histamine receptor H1)
- HTR1A (5-hydroxytryptamine receptor 1A)
- HTR2A (5-hydroxytryptamine receptor 2A)
- HTR2C (5-hydroxytryptamine receptor 2C)
- HTR6 (5-hydroxytryptamine receptor 6)
- HTR7 (5-hydroxytryptamine receptor 7)
- TRPC5 (transient receptor potential cation channel subfamily C member 5)

Set: chlorpromazine
A substituted phenothiazine in which the ring nitrogen at position 10 is attached to C-3 of an N,N-dimethylpropanamine moiety. (Chemical Entities of Biological Interest Ontology, CHEBI_3647)
Link: http://www.guidetopharmacology.org/GRAC/LigandDisplayForward?ligandId=83
